Set: Fluphenazine
Species: Homo sapiens
Database: Enrichr library MAGMA Drugs and Diseases
Set type: genes mapped to variants associated with a trait
Resource: https://github.com/nybell/drugsets/tree/main/DATA/GENESETS

Genes (16):
CALM1, CYP1A2, HTR7, HTR6, DRD1, USP1, HTR2A, HRH1, CBX1, DRD5, CYP2D6, ABCB1, DRD2, EHMT2, HTR1B, TP53
